# RP11-711K1.7

Organism: Homo sapiens
Source: miEAA, NPInter mature

microRNAs (6):
hsa-miR-1298-5p, hsa-miR-212-5p, hsa-miR-30b-3p, hsa-miR-30d-3p, hsa-miR-30e-3p, hsa-miR-670-5p
